Mycolicibacterium vanbaalenii PYR-1: curated Gene Ontology annotations
Source: UniProt-GOA
Evidence codes: EXP inferred from experiment; IDA direct assay; IGI genetic interaction; IPI physical interaction; ISS sequence or structural similarity

cell surface (cellular component, GO:0009986)
- groEL2 (Chaperonin GroEL 2): located in, ISS

membrane (cellular component, GO:0016020)
- Mvan_1475 (INSIG protein homolog): located in, EXP PMID:26160948

carbohydrate phosphorylation (biological process, GO:0046835)
- mak (Maltokinase): involved in, ISS

glycerol metabolic process (biological process, GO:0006071)
- glpK (Glycerol kinase): involved in, ISS

trehalose biosynthetic process (biological process, GO:0005992)
- mak: involved in, ISS

urate catabolic process (biological process, GO:0019628)
- hpxO (FAD-dependent urate hydroxylase): involved in, IGI with UniProtKB:Q6F6Y2 PMID:23760935

FAD binding (molecular function, GO:0071949)
- hpxO: enables, IDA PMID:23760935

FAD-dependent urate hydroxylase activity (molecular function, GO:0102099)
- hpxO: enables, EXP PMID:23760935

NADH binding (molecular function, GO:0070404)
- hpxO: enables, IDA PMID:23760935

NADPH binding (molecular function, GO:0070402)
- hpxO: enables, IDA PMID:23760935

alpha,alpha-trehalose-phosphate synthase (GDP-forming) activity (molecular function, GO:0047260)
- otsA (Trehalose-6-phosphate synthase): enables, ISS

alpha,alpha-trehalose-phosphate synthase (UDP-forming) activity (molecular function, GO:0003825)
- otsA: enables, ISS

glycerol kinase activity (molecular function, GO:0004370)
- glpK: enables, ISS

glycine-tRNA ligase activity (molecular function, GO:0004820)
- glyQS (Glycine--tRNA ligase): enables, ISS

identical protein binding (molecular function, GO:0042802)
- Mvan_1475: enables, IPI with UniProtKB:A1T557 PMID:26160948

oxidoreductase activity, acting on paired donors, with incorporation or reduction of molecular oxygen, NAD(P)H as one donor, and incorporation of one atom of oxygen (molecular function, GO:0016709)
- hpxO: enables, IDA PMID:23760935

protein dimerization activity (molecular function, GO:0046983)
- glyQS: enables, ISS

protein homodimerization activity (molecular function, GO:0042803)
- pheA (Prephenate dehydratase): enables, ISS
